# perivitelline space

Organism: Homo sapiens
Source: Gene Ontology annotations
Aspect: cellular component
Evidence codes: IEA electronic annotation

The space between the membrane of an oocyte and a surrounding membranous structure (zona pellucida or perivitelline membrane).

Genes annotated directly (1):
- OVGP1 (oviductal glycoprotein 1): located in, IEA

Identifier: GO:0098595
Parent terms: is a cellular anatomical structure; part of extracellular region
